Digestion of dietary carbohydrate
Homo sapiens, Harmonizome dataset Reactome Pathways 2014

Link: http://www.reactome.org/PathwayBrowser/#/R-HSA-189085
Set type: pathway

Genes (8):
AMY1A, AMY1B, AMY2A, AMY2B, LCT, MGAM, SI, TREH
